Organism: Danio rerio
Source: Gene Ontology annotations
Aspect: molecular function
Evidence codes: IBA biological aspect of ancestor; IDA direct assay; IEA electronic annotation; IMP mutant phenotype; ISS sequence or structural similarity

Genes annotated directly (6):
- xpr1b (xenotropic and polytropic retrovirus receptor 1b): enables, IDA PMID:23791524; IMP PMID:23791524; ISS; IBA
- ankhb (ANKH inorganic pyrophosphate transport regulator b): enables, IEA; IBA
- slc20a1b (solute carrier family 20 member 1b): enables, IEA
- ankha (ANKH inorganic pyrophosphate transport regulator a): enables, IEA; IBA
- slc20a2 (solute carrier family 20 member 2): enables, IEA
- slc20a1a (solute carrier family 20 member 1a): enables, IEA

Further genes annotated to more specific terms (12):
- slc17a6a (solute carrier family 17 member 6a)
- slc17a6b (solute carrier family 17 member 6b)
- slc17a8 (solute carrier family 17 member 8)
- slc25a23b (solute carrier family 25 member 23b)
- slc25a24 (solute carrier family 25 member 24)
- slc25a25a (solute carrier family 25 member 25a)
- slc25a25b (solute carrier family 25 member 25b)
- slc34a1a (solute carrier family 34 member 1a)
- slc34a1b (solute carrier family 34 member 1b)
- slc34a2b (solute carrier family 34 member 2b)
- slc37a2 (solute carrier family 37 member 2)
- slc37a4b (solute carrier family 37 member 4b)

GO term: phosphate transmembrane transporter activity
Enables the transfer of phosphate ions from one side of a membrane to the other, up its concentration gradient. The transporter binds the solute and undergoes a series of conformational changes. Transport works equally well in either direction and is driven by a chemiosmotic source of energy. Secondary active transporters include symporters and antiporters.
Identifier: GO:0005315
Synonyms: inorganic phosphate transmembrane transporter activity
Parent terms: is a secondary active transmembrane transporter activity
Child terms with annotated genes: sodium:phosphate symporter activity (8); organophosphate:phosphate antiporter activity (6)
